regulation of complement activation, lectin pathway
Xenopus tropicalis, Gene Ontology annotations

Any process that modulates the frequency, rate or extent of the lectin pathway of complement activation.

Identifier: GO:0001868
Synonyms: regulation of complement cascade, lectin pathway
Parent terms: is a regulation of complement activation; is a regulation of innate immune response
Regulates: regulates complement activation, lectin pathway
Aspect: biological process
Evidence codes: IEA electronic annotation

Genes annotated directly: acts upstream of or within, IEA (22):
- fucol-e.2 (fucolectin-e, gene 2)
- fucolectin-e (epidermal fucolectin)
- LOC100490049 (uncharacterized LOC100490049)
- LOC100493719 (fucolectin-4)
- LOC100493885 (fucolectin like 3)
- LOC100498436 (uncharacterized LOC100498436)
- LOC101733552 (fucolectin-4-like)
- LOC105947605 (pentraxin fusion protein)
- LOC116410804 (fucolectin like 1)
- LOC116411481 (fucolectin-3-like)
- LOC116411514 (fucolectin-1-like)
- LOC116411568 (pentraxin fusion protein-like)
- LOC733482 (novel protein similar to fucolectin)
- LOC733712 (novel protein similar to X-epilectin)
- ptx (pentraxin)
- XB5767169 (novel protein similar to X-epilectin)
- XB5774338 (uncharacterized XB5774338)
- XB5842389 (uncharacterized XB5842389)
- XB5892895 (uncharacterized XB5892895)
- XB5899551 (uncharacterized XB5899551)
- XB5899797 (novel protein similar to X-epilectin)
- XB5953580 (uncharacterized XB5953580)
